Organism: Mus musculus
Source: Enrichr library MGI Mammalian Phenotype 2017
Set type: genes associated with a phenotype

Genes (19):
Adipor2 Angptl3 Angptl4 Apoa1 Apob Apoe Ces1g Ghr Lcat Lpin1 Mgat4b Mir122 Mogat2 Mttp Nr0b2 Pon2 Prkar2b Sec14l2 Tlr2

Gene list: MP:0005146 decreased circulating VLDL cholesterol level
